Disease: hereditary spastic paraplegia 44
Species: Mus musculus
Database: Alliance of Genome Resources disease annotations
Description: A hereditary spastic paraplegia that has material basis in mutation in the GJC2 gene on chromosome 1q42.
Identifier: DOID:0110796
Synonyms: autosomal recessive spastic paraplegia 44; spastic paraplegia 44; SPG44
Parent terms: is a autosomal recessive disease; is a hereditary spastic paraplegia
Evidence codes: IEA electronic annotation

Associated genes (1):
- Gjc2 (gap junction protein, gamma 2): implicated via orthology, IEA based on GJC2 (Hsa)
